Organism: Mus musculus
Source: MSigDB 2026.2.Mm, GO biological process

Members (16):
- Serpine2 (serine (or cysteine) peptidase inhibitor, clade E, member 2)
- Nedd4 (neural precursor cell expressed, developmentally down-regulated 4)
- Wnk4 (WNK lysine deficient protein kinase 4)
- Camk2d (calcium/calmodulin-dependent protein kinase II, delta)
- Fgf12 (fibroblast growth factor 12)
- Commd1 (COMM domain containing 1)
- Pcsk9 (proprotein convertase subtilisin/kexin type 9)
- Nedd4l (neural precursor cell expressed, developmentally down-regulated gene 4-like)
- Drd3 (dopamine receptor D3)
- Osr1 (odd-skipped related transcription factor 1)
- Wnk2 (WNK lysine deficient protein kinase 2)
- Nherf1 (NHERF family PDZ scaffold protein 1)
- Wnk1 (WNK lysine deficient protein kinase 1)
- Stk39 (serine/threonine kinase 39)
- Agrn (agrin)
- Wnk3 (WNK lysine deficient protein kinase 3)

Set: GOBP_NEGATIVE_REGULATION_OF_SODIUM_ION_TRANSPORT
negative regulation of sodium ion transport
Exact source: GO:0010766
